# Proteasomal Protein Catabolic Process (GO:0010498)

Organism: Homo sapiens
Source: Enrichr library GO Biological Process 2026
Set type: genes annotated to a Gene Ontology biological process
Resource: http://www.geneontology.org/

Genes (340):
ADRM1 AFG2B AGAP3 AMBRA1 AMFR ANKRD9 APC APC2 APPBP2 ARIH2 ARMC5 ARMC8 ARRB1 ARRB2 ASB1 ASB11 ASB2 ASB7 ASB9 ATE1 ATXN3 ATXN3L AXIN1 AXIN2 BAG6
BFAR BIRC2 BMAL1 BTRC CCIN CDC34 CLOCK COP1 CRBN CSNK1A1 CTNNB1 CUL1 CUL2 CUL3 CUL4A CUL4B CUL5 DCAF1 DCAF11 DCAF13 DDB1 DDI1 DDI2 DDIT3 DNAJB2
DTL DTX4 ELOB ELOC ENC1 ERCC8 FAF1 FBXL17 FBXL19 FBXL22 FBXO11 FBXO28 FBXO31 FBXO44 FBXO45 FBXO7 FBXO9 FBXW11 FBXW5 FBXW7 FBXW8 FEM1A FEM1B FEM1C GAN
GID4 GID8 GSK3A GSK3B HECTD3 HUWE1 IFI27 ITCH IVNS1ABP KAT5 KBTBD12 KBTBD13 KBTBD2 KBTBD3 KBTBD4 KBTBD6 KBTBD7 KBTBD8 KCMF1 KCTD10 KCTD13 KCTD17 KCTD2 KCTD5 KEAP1
KIF14 KLHDC2 KLHDC3 KLHL1 KLHL10 KLHL11 KLHL12 KLHL13 KLHL14 KLHL15 KLHL17 KLHL18 KLHL2 KLHL20 KLHL21 KLHL22 KLHL23 KLHL24 KLHL25 KLHL26 KLHL27 KLHL28 KLHL29 KLHL3 KLHL30
KLHL31 KLHL32 KLHL34 KLHL35 KLHL36 KLHL38 KLHL4 KLHL40 KLHL41 KLHL42 KLHL5 KLHL6 KLHL7 KLHL8 KLHL9 LOC122513141 LRRC58 LRRC75A LZTR1 MAEA MARCHF6 MARCHF8 MDM2 MIDN MKLN1
MTA1 MYCBP2 NDFIP1 NDFIP2 NEDD4L NFE2L2 NHLRC1 NHLRC3 NPLOC4 NR1D1 NSFL1C NUB1 PCBP2 PCNP PELI1 PEX10 PEX12 PJA2 PLAA PMAIP1 PML PPP2R5C PRAME PRAMEF1 PRAMEF10
PRAMEF11 PRAMEF12 PRAMEF13 PRAMEF14 PRAMEF15 PRAMEF17 PRAMEF18 PRAMEF19 PRAMEF2 PRAMEF20 PRAMEF22 PRAMEF25 PRAMEF26 PRAMEF27 PRAMEF33 PRAMEF4 PRAMEF5 PRAMEF6 PRAMEF7 PRAMEF8 PRAMEF9 PRKN PRPF19 PSMA1 PSMA2
PSMA3 PSMA4 PSMA5 PSMA6 PSMA7 PSMA8 PSMB1 PSMB10 PSMB11 PSMB2 PSMB3 PSMB4 PSMB5 PSMB6 PSMB7 PSMB8 PSMB9 PSMC1 PSMC2 PSMC3 PSMC4 PSMC5 PSMC6 PSMD1 PSMD11
PSMD12 PSMD13 PSMD14 PSMD2 PSMD3 PSMD4 PSMD6 PSMD7 PSMD8 PSME4 RAB40A RAB40B RAB40C RAD23A RAD23B RANBP10 RANBP9 RBCK1 RBX1 RFFL RHOBTB3 RMND5A RMND5B RNF122 RNF126
RNF139 RNF145 RNF186 RNF187 RNF216 RNF34 RNF4 RNF41 RNF7 SEM1 SH3BGRL SHARPIN SIAH1 SIAH2 SIAH3 SIRT1 SIRT2 SKP1 SKP2 SMAD6 SMURF1 SMURF2 SOCS2 SOCS6 SOCS7
SPOP SPOPL SPSB1 SPSB2 SPSB3 SPSB4 STUB1 SYVN1 TBL1X TBL1XR1 TBX21 TNFAIP1 TOPORS TRIM13 TRIM2 TRIM21 TRIM26 TRIM28 TRIM3 TRIM36 TRIM45 TRIM48 TRIM71 TRIM72 TRIM9
TRIP12 UBE2A UBE2B UBE2C UBE2D1 UBE2D3 UBE2G1 UBE2N UBE2S UBE2U UBE2W UBE3A UBE3D UBE4B UBR1 UBR2 UBR4 UBR5 UBXN1 UBXN11 UBXN2A UBXN2B UBXN7 UCHL1 UFD1
USP44 VCP VHL WDR26 WWP1 WWP2 YPEL5 ZER1 ZFAND2A ZFAND2B ZNRF1 ZNRF2 ZNRF4 ZSWIM8 ZYG11B
